microRNA set: GUCY1A3
Species: Homo sapiens
Database: miEAA, NPInter mature

microRNAs (5):
- hsa-miR-1286
- hsa-miR-494-3p
- hsa-miR-498-5p
- hsa-miR-583
- hsa-miR-598-3p
